SRP-dependent cotranslational protein targeting to membrane
Danio rerio, Gene Ontology annotations

The targeting of proteins to a membrane that occurs during translation and is dependent upon two key components, the signal-recognition particle (SRP) and the SRP receptor. SRP is a cytosolic particle that transiently binds to the endoplasmic reticulum (ER) signal sequence in a nascent protein, to the large ribosomal unit, and to the SRP receptor in the ER membrane.

Identifier: GO:0006614
Synonyms: SRP-dependent cotranslational membrane targeting; SRP-dependent cotranslational protein-membrane targeting
Parent terms: is a cotranslational protein targeting to membrane; is a protein targeting to ER
Child terms with annotated genes: SRP-dependent cotranslational protein targeting to membrane, translocation (3)
Aspect: biological process
Evidence codes: IEA electronic annotation

Genes annotated directly (3):
- srp54 (signal recognition particle 54): involved in, IEA
- srp72 (signal recognition particle 72): involved in, IEA
- srpra (SRP receptor subunit alpha): involved in, IEA

Further genes annotated to more specific terms (2):
sec61a1b, tram1
